GO term: 5'-3' RNA exonuclease activity
Species: Aspergillus nidulans FGSC A4
Database: Gene Ontology annotations
Description: Catalysis of the sequential cleavage of mononucleotides from a free 5' terminus of an RNA molecule.
Identifier: GO:0004534
Synonyms: 5'-3' exoribonuclease activity
Parent terms: is a 5'-3' exonuclease activity; is a RNA exonuclease activity, producing 5'-phosphomonoesters
Aspect: molecular function
Evidence codes: IBA biological aspect of ancestor; IEA electronic annotation

Genes annotated directly (3):
- ANIA_11052 (chromatin-binding exonuclease XRN1): enables, IBA; IEA
- rat1 (ssRNA exonuclease RAT1): enables, IBA; IEA
- ysh1 (cleavage polyadenylation factor subunit YSH1): enables, IBA
